Gene set: CARDIOMYOPATHY, FAMILIAL RESTRICTIVE, 1 (disorder)
Species: Homo sapiens
Database: Enrichr library DisGeNET
Set type: genes associated with a disease
Resource: https://www.disgenet.org

Genes (10):
- ACE (angiotensin I converting enzyme)
- ACTC1 (actin alpha cardiac muscle 1)
- AGT (angiotensinogen)
- CRYAB (crystallin alpha B)
- DES (desmin)
- FLNC (filamin C)
- MYBPC3 (myosin binding protein C3)
- MYPN (myopalladin)
- REN (renin)
- TNNI3 (troponin I3, cardiac type)
